ALMS1
Homo sapiens, Harmonizome dataset Pathway Commons Protein-Protein Interactions

Alstrom syndrome protein 1. This gene encodes a protein containing a large tandem-repeat domain as well as additional low complexity regions. The encoded protein functions in microtubule organization, particularly in the formation and maintanance of cilia. Mutations in this gene cause Alstrom syndrome. There is a pseudogene for this gene located adjacent in the same region of chromosome 2. Alternative splice variants have been described but their full length nature has not been determined. [provided by RefSeq, Apr 2014] (NCBI Entrez Gene Database, 7840)

Link: http://www.ncbi.nlm.nih.gov/gene/7840
Set type: interacting protein
Association: protein-protein associations from low-throughput or high-throughput protein-protein interaction data
Measurement: association by data aggregation

Genes (156):
PCM1, BAG5, APC, PKP4, SRSF8, CLASRP, RAB35, DDX50, POLE, PARD3, HERC2, ANAPC1, TRIM37, EIF3M, NUP160, TP53BP2, PALS1, PCBP1, NOTCH2, EIF3C, PRP4K, CLIP1, BCLAF1, EIF3D, MSH2,
POLE4, AMOT, THRAP3, PNN, OSBPL6, SRPK2, LUC7L, SIPA1L1, CEP72, PABPC1, NOP2, CNTROB, MIA3, FLAD1, LIG4, PPFIA1, DDX39A, ZNRD2, OFD1, SNRNP70, PPFIBP1, ANAPC5, OSBPL3, RASSF8, YTHDC1,
DIDO1, NOTCH1, SNRPD1, DYSF, AURKA, SNRPB, LUC7L3, MPHOSPH9, CCDC88C, TRIM27, PUM2, CPSF6, AMOTL1, DDX39B, DROSHA, MAGOH, NIPSNAP2, RBM8A, SRSF6, GAK, EIF3E, UBR4, FKBP4, EIF3F, LATS2,
TRPS1, AHCY, GPRASP2, AMER1, LUC7L2, SRRM1, NUDT21, ENTR1, VBP1, EPPK1, TCHP, PABPC4, CEP85, LIMD1, CCDC77, SON, SEC16A, SNRPC, CTNNB1, BAG2, ARHGEF12, HNRNPH2, C1orf35, HNRNPC, PARP4,
HNRNPCL1, PHLDB2, RASAL2, DDX21, SIPA1L3, FOXC1, RBBP6, UBC, EIF4A3, MPDZ, DHX15, ANKRD26, RBM39, CEP295, ERC1, NFU1, U2AF2, EIF3K, TJP2, SRSF7, LZTS2, STXBP4, GOLGA1, NFAT5, EIF3L,
TNRC6B, EIF3A, WWC1, MEGF10, CDK11B, CDK11A, EIF3B, TANC2, SARS1, POLE3, XPR1, DDX46, SRRM2, CEP192, HNRNPM, AMOTL2, SPICE1, USP54, SRSF2, DOHH, NIPSNAP1, MCL1, PRKCI, AJUBA, EML3,
CEP89, SNRPA, U2AF1, ACIN1, PATJ, NINL
